# RAX2 (retina and anterior neural fold homeobox 2)

Organism: Homo sapiens
Source: GTRD 20.06
Method: at least one ChIP-seq meta-cluster of the factor in the promoter, -1000 to +100 bp from the transcription start site

Bound genes (75):
- ANKIB1 (ankyrin repeat and IBR domain containing 1)
- BCAS2 (BCAS2 pre-mRNA processing factor)
- BX284668.6
- CCDC28A (coiled-coil domain containing 28A)
- CCDC28A-AS1 (CCDC28A antisense RNA 1)
- CEP44 (centrosomal protein 44)
- CFL1 (cofilin 1)
- CHCHD5 (coiled-coil-helix-coiled-coil-helix domain containing 5)
- CNOT4 (CCR4-NOT transcription complex subunit 4)
- COPS2 (COP9 signalosome subunit 2)
- CSDE1 (cold shock domain containing E1)
- EEF1G (eukaryotic translation elongation factor 1 gamma)
- EHD4 (EH domain containing 4)
- EMC4 (ER membrane protein complex subunit 4)
- EME1 (essential meiotic structure-specific endonuclease 1)
- ENSG00000259467
- ENSG00000269590
- ENSG00000272994
- ENSG00000283299
- ERAL1 (Era like 12S mitochondrial rRNA chaperone 1)
- ERCC1 (ERCC excision repair 1, endonuclease non-catalytic subunit)
- ETFB (electron transfer flavoprotein subunit beta)
- FAM222B (family with sequence similarity 222 member B)
- GALK2 (galactokinase 2)
- HAX1 (HCLS1 associated protein X-1)
- HCG15 (HLA complex group 15)
- HDGF (heparin binding growth factor)
- HINT2 (histidine triad nucleotide binding protein 2)
- HSPA4 (heat shock protein family A (Hsp70) member 4)
- IFRD1 (interferon related developmental regulator 1)
- KATNB1 (katanin regulatory subunit B1)
- KBTBD2 (kelch repeat and BTB domain containing 2)
- KRIT1 (KRIT1 ankyrin repeat containing)
- MRPL27 (mitochondrial ribosomal protein L27)
- MUS81 (MUS81 structure-specific endonuclease subunit)
- NEK8 (NIMA related kinase 8)
- PFDN1 (prefoldin subunit 1)
- PLA2G4E-AS1 (PLA2G4E antisense RNA 1)
- PLBD1 (phospholipase B domain containing 1)
- POLR1G (RNA polymerase I subunit G)
- PPOX (protoporphyrinogen oxidase)
- PPP1R13L (protein phosphatase 1 regulatory subunit 13 like)
- PRCC (proline rich mitotic checkpoint control factor)
- PRPF31 (pre-mRNA processing factor 31)
- PSMA5 (proteasome 20S subunit alpha 5)
- RN7SKP134 (RN7SK pseudogene 134)
- RNASEL (ribonuclease L)
- RNF186 (ring finger protein 186)
- RNU7-27P (RNA, U7 small nuclear 27 pseudogene)
- RPL27A (ribosomal protein L27a)
- RPL4 (ribosomal protein L4)
- SCAMP5 (secretory carrier membrane protein 5)
- SNAPC5 (small nuclear RNA activating complex polypeptide 5)
- SNORA3A (small nucleolar RNA, H/ACA box 3A)
- TEAD4 (TEA domain transcription factor 4)
- TFPT (TCF3 fusion partner)
- TLCD1 (TLC domain containing 1)
- TMEM209 (transmembrane protein 209)
- TNFSF9 (TNF superfamily member 9)
- TNPO3 (transportin 3)
- TPI1P2 (triosephosphate isomerase 1 pseudogene 2)
- TSEN2 (tRNA splicing endonuclease subunit 2)
- TSLIG2 (tRNA splicing ligase complex subunit 2)
- TSPAN31 (tetraspanin 31)
- UBE2N (ubiquitin conjugating enzyme E2 N)
- USE1 (unconventional SNARE in the ER 1)
- WDR83 (WD repeat domain 83)
- WDR83OS (WD repeat domain 83 opposite strand)
- ZNF358 (zinc finger protein 358)
- ZNF384 (zinc finger protein 384)
- ZNF441 (zinc finger protein 441)
- ZNF484 (zinc finger protein 484)
- ZNF580 (zinc finger protein 580)
- ZNF581 (zinc finger protein 581)
- ZWILCH (zwilch kinetochore protein)
